GO0030217 t cell differentiation
Mus musculus, miEAA, miRWalk GO mature

microRNAs (43):
- mmu-miR-122-5p
- mmu-miR-133a-3p
- mmu-miR-135a-5p
- mmu-miR-136-5p
- mmu-mir-137
- mmu-miR-140-5p
- mmu-miR-149-5p
- mmu-miR-15a-5p
- mmu-miR-16-5p
- mmu-miR-181a-1-3p
- mmu-miR-181a-5p
- mmu-miR-190a-5p
- mmu-miR-195a-5p
- mmu-miR-200a-3p
- mmu-miR-204-5p
- mmu-miR-205-5p
- mmu-miR-210-3p
- mmu-miR-211-5p
- mmu-miR-217-5p
- mmu-miR-218-5p
- mmu-miR-221-3p
- mmu-miR-222-3p
- mmu-miR-23a-3p
- mmu-miR-26a-5p
- mmu-miR-2861
- mmu-miR-30c-5p
- mmu-miR-30e-5p
- mmu-miR-324-3p
- mmu-miR-338-3p
- mmu-miR-340-5p
- mmu-miR-34a-5p
- mmu-miR-34b-5p
- mmu-miR-34c-5p
- mmu-miR-362-5p
- mmu-miR-449a-5p
- mmu-miR-494-3p
- mmu-miR-497a-5p
- mmu-miR-503-5p
- mmu-miR-541-5p
- mmu-miR-7578
- mmu-miR-758-3p
- mmu-miR-7b-5p
- mmu-miR-9-5p
